GO term: nucleosome assembly
Species: Danio rerio
Database: Gene Ontology annotations
Description: The aggregation, arrangement and bonding together of a nucleosome, the beadlike structural units of eukaryotic chromatin composed of histones and DNA.
Identifier: GO:0006334
Synonyms: nucleosome modeling
Parent terms: is a nucleosome organization; is a protein-DNA complex assembly; part of chromatin organization
Aspect: biological process
Evidence codes: IBA biological aspect of ancestor; IEA electronic annotation; ISS sequence or structural similarity

Genes annotated directly (4):
- nap1l4a (nucleosome assembly protein 1-like 4a): involved in, IEA; IBA
- naa60 (N-alpha-acetyltransferase 60, NatF catalytic subunit): involved in, ISS
- spty2d1 (SPT2 chromatin protein domain containing 1): involved in, ISS; IBA
- sart3 (spliceosome associated factor 3, U4/U6 recycling protein): involved in, ISS

Genes annotated directly: involved in, IEA (17):
h1l1, histh1l3, hp1bp3, kat6a, kat6b, macroh2a1, nap1l1, nap1l4b, shprh, si:ch1073-159d7.5, si:ch211-103n10.5, si:ch211-113a14.18, si:ch211-113a14.24, si:ch73-368j24.11, si:ch73-368j24.12, si:dkey-23a13.17, zgc:110216

Genes annotated directly: involved in, IBA (4):
- chaf1a (chromatin assembly factor 1, subunit A (p150))
- chaf1b (chromatin assembly factor 1, subunit B)
- hist2h3c (histone cluster 2, H3c)
- hist2h3ca1 (histone 2, H3ca1)
